# KCNQ5-IT1

Organism: Homo sapiens
Source: Enrichr library lncHUB lncRNA Co-Expression
Set type: genes whose expression correlates most with the named gene across public RNA-seq samples
Resource: https://amp.pharm.mssm.edu/lnchub/

Genes (100):
ADGRE2, ANKRD36, ANKRD36B, ANKRD44, ARID1B, ARL17A, ARL17B, ARRDC5, ATAD5, ATP6V0A2, ATP8B4, BAZ2B, BTBD18, C6orf163, CARD8, CCDC200, CD33, CD38, CD84, CD96, CDK6, CERKL, CHST12, CNTRL, CRLF3,
DOCK2, EBLN2, FAM186B, GAB3, GAPT, GOLGA8R, GPR174, HACD4, HSH2D, INPP5D, ITGA4, LRRC37A, LYL1, MACROH2A1, MIS18BP1, MPHOSPH9, MYCBP2, NCKAP1L, NFE2, NKTR, NPIPB5, NPIPB6, NPIPB8, NPIPB9, NUTM2G,
OCLM, OR13C3, OR13C4, OR13C9, OR13D1, OR13F1, OR2AK2, OR5B21, P2RY8, PDE7A, PIK3CG, PIKFYVE, POU5F2, PRAM1, PRR23E, RGS18, RSKR, S100PBP, S100Z, SEPTIN6, SPDYE1, SPDYE16, SPDYE17, SPDYE2, SPDYE21,
SPDYE2B, SPDYE3, SPDYE5, SPDYE6, SPDYE8, SPDYE9, SPN, TAS2R13, TAS2R19, TAS2R20, TAS2R41, TAS2R43, TAS2R46, TAS2R60, TEC, TEX52, TSSK4, TUT4, VPS13C, WDFY2, ZNF141, ZNF66, ZNF70, ZNF808, ZNF852
